# age related macular degeneration 11

Organism: Danio rerio
Source: Alliance of Genome Resources disease annotations
Evidence codes: IEA electronic annotation

An age related macular degeneration conferred by variation in the CST3 gene on chromosome 20p11.

Associated genes (1):
- cst3 (cystatin C (amyloid angiopathy and cerebral hemorrhage)): implicated via orthology, IEA based on CST3 (Hsa)

Identifier: DOID:0110023
Synonyms: ARMD11
Parent terms: is a age related macular degeneration
